GO term: positive regulation of amyloid fibril formation
Species: Macaca mulatta
Database: Gene Ontology annotations
Description: Any process that activates or increases the frequency, rate or extent of amyloid fibril formation.
Identifier: GO:1905908
Synonyms: up regulation of amyloid fibril formation; up-regulation of amyloid fibril formation; upregulation of amyloid fibril formation
Parent terms: is a positive regulation of protein metabolic process; is a positive regulation of supramolecular fiber organization; is a regulation of amyloid fibril formation
Regulates: positively regulates amyloid fibril formation
Aspect: biological process
Evidence codes: IEA electronic annotation

Genes annotated directly (3):
- APP (amyloid beta precursor protein): involved in, IEA
- PSEN1 (presenilin 1): involved in, IEA
- USP8 (ubiquitin specific peptidase 8): involved in, IEA
